Organism: Mus musculus
Source: Mouse Genome Informatics, Mammalian Phenotype annotations of single-gene genotypes

Genes whose perturbation gives this phenotype (28):
- 1700016L21Rik (RIKEN cDNA 1700016L21 gene): 1700016L21Rik<Tg(Itgax-HBEGF/EGFP)57Lan>/0 PMID:18591406
- Ace2 (angiotensin converting enzyme 2): Ace2<tm1Pngr>/Ace2<tm1Pngr> PMID:24800825; Ace2<tm1Pngr>/Y PMID:24800825
- Adar (adenosine deaminase, RNA-specific): Adar<tm1Olds>/Adar<tm1Olds> PMID:21173229
- Arhgef2 (Rho/Rac guanine nucleotide exchange factor 2): Arhgef2<Gt(IST13976A8)Tigm>/Arhgef2<Gt(IST13976A8)Tigm> PMID:24270516
- Bpifa1 (BPI fold containing family A, member 1): Bpifa1<tm1.2Jpst>/Bpifa1<tm1.2Jpst> PMID:28513596
- Cd207 (CD207 antigen): Cd207<tm1(Hbegf/EGFP)Bjec>/Cd207<+> PMID:18591406
- Cd59a (CD59a antigen): Cd59a<tm1Bpm>/Cd59a<tm1Bpm> PMID:17429844
- Eif2ak2 (eukaryotic translation initiation factor 2-alpha kinase 2): Eif2ak2<tm1Jcbe>/Eif2ak2<tm1Jcbe> PMID:10933401
- Ifitm3 (interferon induced transmembrane protein 3): Ifitm3<tm1Masu>/Ifitm3<tm1Masu> PMID:22446628
- Ifnar1 (interferon (alpha and beta) receptor 1): Ifnar1<tm1Agt>/Ifnar1<tm1Agt> PMID:10400797; Ifnar1<m1Btlr>/Ifnar1<m1Btlr>
- Ifnar2 (interferon (alpha and beta) receptor 2): Ifnar2<m1Btlr>/Ifnar2<m1Btlr>
- Ifnl3 (interferon lambda 3): Ifnl3<em1Mtba>/Ifnl3<em1Mtba> PMID:31462571
- Ifnlr1 (interferon lambda receptor 1): Ifnlr1<tm1b(EUCOMM)Wtsi>/Ifnlr1<tm1b(EUCOMM)Wtsi> PMID:31462571
- Igha (immunoglobulin heavy constant alpha): Igha<tm1Grh>/Igha<tm1Grh> PMID:11123296
- Ikbke (inhibitor of kappaB kinase epsilon): Ikbke<tm1Tman>/Ikbke<tm1Tman> PMID:17332413
- Il36g (interleukin 36G): Il36g<tm1Lex>/Il36g<tm1Lex> PMID:29848754
- Irf7 (interferon regulatory factor 7): Irf7<tm1Ttg>/Irf7<tm1Ttg> PMID:26329040
- Klrc1 (killer cell lectin-like receptor subfamily C, member 1): Klrc1<tm1Mmka>/Klrc1<tm1Mmka> PMID:25251060
- Kpna4 (karyopherin subunit alpha 4): Kpna4<tm1Bdr>/Kpna4<tm1Bdr> PMID:32320654
- Lst1 (leukocyte specific transcript 1): Lst1<tm1(KOMP)Vlcg>/Lst1<tm1(KOMP)Vlcg> PMID:26817701
- Nlrx1 (NLR family member X1): Nlrx1<tm1Jpyt>/Nlrx1<tm1Jpyt> PMID:21703540
- Ppm1d (protein phosphatase 1D magnesium-dependent, delta isoform): Ppm1d<tm1Lad>/Ppm1d<tm1Lad> PMID:11809801
- Psmb9 (proteasome (prosome, macropain) subunit, beta type 9 (large multifunctional peptidase 2)): Psmb9<tm1Stl>/Psmb9<tm1Stl> PMID:7600282
- Reg3g (regenerating islet-derived 3 gamma): Reg3g<tm1a(KOMP)Wtsi>/Reg3g<tm1a(KOMP)Wtsi> PMID:26329040
- Sftpa1 (surfactant associated protein A1): Sftpa1<tm1Haw>/Sftpa1<tm1Haw> PMID:11867335
- Sftpd (surfactant associated protein D): Sftpd<tm1Jhf>/Sftpd<tm1Jhf> PMID:11698462
- Trim35 (tripartite motif-containing 35): Trim35<em1Smoc>/Trim35<em1Smoc> PMID:32562145
- Ubl7 (ubiquitin-like 7 (bone marrow stromal cell-derived)): Ubl7<em1Fanm>/Ubl7<em1Fanm> PMID:36943869

Further genes annotated to more specific terms (5):
- Ncr1 (natural cytotoxicity triggering receptor 1)
- Socs4 (suppressor of cytokine signaling 4)
- Sertad3 (SERTA domain containing 3)
- Hcfc2 (host cell factor C2)
- Zup1 (zinc finger containing ubiquitin peptidase 1)

Phenotype: increased susceptibility to Orthomyxoviridae infection
increase in the likelihood that an organism will develop ill effects from infection with a Orthomyxoviridae virus or from components of or toxins produced by a Orthomyxoviridae virus
Identifier: MP:0020946
Parent terms: is a increased susceptibility to Riboviria infection; is a abnormal susceptibility to Orthomyxoviridae infection
Child terms with annotated genes: increased susceptibility to Orthomyxoviridae infection induced morbidity/mortality (14)
